Organism: Homo sapiens
Source: Enrichr library Elsevier Pathway Collection
Set type: genes taking part in a curated pathway
Resource: http://www.transgene.ru/disease-pathways/

Genes (9):
- AKT1 (AKT serine/threonine kinase 1)
- HSP90AA1 (heat shock protein 90 alpha family class A member 1)
- INS (insulin)
- INSR (insulin receptor)
- IRS1 (insulin receptor substrate 1)
- IRS2 (insulin receptor substrate 2)
- PDPK1 (3-phosphoinositide dependent protein kinase 1)
- SLC2A4 (solute carrier family 2 member 4)
- TBC1D4 (TBC1 domain family member 4)

Gene set: Ritonavir Induced Diabetes
